Gene set: phosphoric ester hydrolase activity
Species: Homo sapiens
Database: Harmonizome dataset GO Molecular Function Annotations 2015
Description: Catalysis of the reaction: RPO-R' + H2O = RPOOH + R'H. This reaction is the hydrolysis of any phosphoric ester bond, any ester formed from orthophosphoric acid, O=P(OH)3. (Gene Ontology, GO_0042578)
Link: http://amigo.geneontology.org/amigo/term/GO:0042578
Set type: molecular function

Genes (346):
ACP1, ACP2, ACP3, ACP4, ACP5, ACP6, ACP7, ADORA1, ALPG, ALPI, ALPL, ALPP, APEX1, APTX, ATP1A1, BDKRB2, BPGM, BPNT1, BPNT2, C3AR1, CAMK2G, CASR, CCKBR, CCL5, CCR1,
CCR5, CDC14A, CDC14B, CDC25A, CDC25B, CDC25C, CDKN3, CHRM1, CHRM3, CHRM5, CILP, CILP2, CNP, CPPED1, CTDNEP1, CTDP1, CTDSP1, CTDSP2, CTDSPL, CTDSPL2, CYCS, DLG1, DLGAP5, DNAJC6, DUSP1,
DUSP10, DUSP11, DUSP12, DUSP13B, DUSP14, DUSP15, DUSP16, DUSP18, DUSP19, DUSP2, DUSP21, DUSP22, DUSP23, DUSP26, DUSP28, DUSP29, DUSP3, DUSP4, DUSP5, DUSP6, DUSP7, DUSP8, DUSP9, EDNRA, ENOPH1,
ENPP1, ENPP2, ENPP3, ENPP6, ENPP7, EPHX2, EYA1, EYA2, EYA3, EYA4, F2RL2, FAN1, FBP1, FBP2, FIG4, G6PC1, G6PC2, G6PC3, GDE1, GDPD1, GDPD2, GDPD3, GDPD4, GDPD5, GPCPD1,
GPLD1, HACD2, HDDC3, HMOX1, ILKAP, IMPA1, IMPA2, INPP1, INPP4A, INPP4B, INPP5A, INPP5B, INPP5D, INPP5E, INPP5F, INPP5J, INPP5K, ITPK1, LCK, LHPP, LPIN1, LPIN2, LPIN3, MAP2K1, MDP1,
MINPP1, MPPE1, MTM1, MTMR1, MTMR10, MTMR11, MTMR12, MTMR14, MTMR2, MTMR3, MTMR4, MTMR6, MTMR7, MTMR8, MTMR9, NANP, NAPEPLD, NT5C, NT5C1A, NT5C2, NT5C3A, NT5C3B, NT5DC1, NT5DC2, NT5DC3,
NT5DC4, NT5E, NT5M, NTPCR, NUDT16, OCRL, PDE10A, PDE11A, PDE1A, PDE1B, PDE1C, PDE2A, PDE3A, PDE3B, PDE4A, PDE4B, PDE4C, PDE4D, PDE5A, PDE6A, PDE6B, PDE6C, PDE6D, PDE6G, PDE6H,
PDE7A, PDE7B, PDE8A, PDE8B, PDE9A, PDIA3, PDP1, PDP2, PDXP, PFKFB1, PFKFB2, PFKFB3, PFKFB4, PGAM1, PGAM2, PGAM4, PGAM5, PGAP1, PGP, PHLPP1, PHLPP2, PHOSPHO1, PHOSPHO2, PHPT1, PIKFYVE,
PLCB1, PLCB2, PLCB3, PLCB4, PLCD1, PLCD3, PLCD4, PLCE1, PLCG1, PLCG2, PLCH1, PLCH2, PLCL1, PLCL2, PLCXD1, PLCXD2, PLCXD3, PLCZ1, PLD1, PLD2, PLD3, PLD4, PLD6, PLPP1, PLPP2,
PLPP3, PLPP4, PLPP5, PLPPR2, PLPPR3, PLPPR4, PNKP, PON1, PON3, PPA2, PPEF1, PPEF2, PPIP5K1, PPIP5K2, PPM1A, PPM1B, PPM1D, PPM1E, PPM1F, PPM1G, PPM1H, PPM1J, PPM1K, PPM1L, PPM1M,
PPM1N, PPP1CA, PPP1CB, PPP1CC, PPP1R3B, PPP1R3C, PPP1R3D, PPP2CA, PPP2CB, PPP2R1A, PPP2R2A, PPP2R5D, PPP3CA, PPP3CB, PPP3CC, PPP3R1, PPP4C, PPP4R1, PPP5C, PPP6C, PPTC7, PSPH, PTEN, PTP4A1, PTP4A2,
PTP4A3, PTPDC1, PTPMT1, PTPN1, PTPN11, PTPN12, PTPN13, PTPN14, PTPN18, PTPN2, PTPN20, PTPN21, PTPN22, PTPN23, PTPN3, PTPN4, PTPN5, PTPN6, PTPN7, PTPN9, PTPRA, PTPRB, PTPRC, PTPRD, PTPRE,
PTPRF, PTPRG, PTPRJ, PTPRK, PTPRM, PTPRN, PTPRN2, PTPRO, PTPRR, PTPRS, PTPRT, PTPRU, PTPRZ1, PXYLP1, RNGTT, RPAP2, SACM1L, SAMHD1, SBF1, SBF2, SGPP1, SGPP2, SMPD1, SMPD2, SMPD3,
SMPD4, SMPDL3A, SMPDL3B, SSH1, SSH2, SSH3, SSU72, STYX, STYXL1, STYXL2, SYNJ1, SYNJ2, TDP1, TDP2, TIGAR, TIMM50, TNS2, TPTE, TPTE2, UBASH3B, UBLCP1
